Phenotype: Thickened glomerular basement membrane
Species: Homo sapiens
Database: Human Phenotype Ontology gene annotations
Description: Prominent glomerular basement membrane (GBM), reflecting an increase in thickness (subjective estimate) of the basal lamina of the glomerulus of the kidney.
Identifier: HP:0004722
Synonyms: Thickening of the glomerular basement membrane
Parent terms: is a Abnormal glomerular basement membrane morphology

Genes with this phenotype in their diseases (12):
- COL4A4 (collagen type IV alpha 4 chain): autosomal recessive Alport syndrome (OMIM:203780); X-linked Alport syndrome (OMIM:301050)
- CD151 (CD151 molecule (Raph blood group)): epidermolysis bullosa simplex 7, with nephropathy and deafness (OMIM:609057, 1/1)
- UMOD (uromodulin): familial juvenile hyperuricemic nephropathy type 1 (OMIM:162000, 7/9)
- NOS1AP (nitric oxide synthase 1 adaptor protein): nephrotic syndrome, type 22 (OMIM:619155, 1/1)
- CFH (complement factor H): complement factor H deficiency (OMIM:609814)
- DGKE (diacylglycerol kinase epsilon): immunoglobulin-mediated membranoproliferative glomerulonephritis (OMIM:615008)
- RNU7-1 (RNA, U7 small nuclear 1): Aicardi-Goutieres syndrome 9 (OMIM:619487, 1/16)
- CEP83 (centrosomal protein 83): nephronophthisis 18 (OMIM:615862, 6/6)
- COL4A5 (collagen type IV alpha 5 chain): X-linked Alport syndrome (OMIM:301050)
- COL4A3 (collagen type IV alpha 3 chain): autosomal dominant Alport syndrome (OMIM:104200); X-linked Alport syndrome (OMIM:301050)
- LMX1B (LIM homeobox transcription factor 1 beta): Nail-patella syndrome (ORPHA:2614, occasional)
- GATA3 (GATA binding protein 3): hypoparathyroidism-deafness-renal disease syndrome (OMIM:146255)
